Organism: Homo sapiens
Source: miEAA, miRPathDB GO Cellular component mature

microRNAs (41):
- hsa-miR-101-3p
- hsa-miR-1181
- hsa-miR-135a-5p
- hsa-miR-138-5p
- hsa-miR-141-3p
- hsa-miR-145-5p
- hsa-miR-149-5p
- hsa-miR-155-5p
- hsa-miR-15a-5p
- hsa-miR-17-5p
- hsa-miR-182-5p
- hsa-miR-185-5p
- hsa-miR-18a-5p
- hsa-miR-193b-3p
- hsa-miR-195-5p
- hsa-miR-196b-5p
- hsa-miR-199a-5p
- hsa-miR-199b-5p
- hsa-miR-200a-3p
- hsa-miR-200b-3p
- hsa-miR-200c-3p
- hsa-miR-203a-3p
- hsa-miR-204-5p
- hsa-miR-205-5p
- hsa-miR-21-5p
- hsa-miR-221-3p
- hsa-miR-223-3p
- hsa-miR-27a-3p
- hsa-miR-30c-5p
- hsa-miR-3117-3p
- hsa-miR-3189-5p
- hsa-miR-324-5p
- hsa-miR-34a-5p
- hsa-miR-429
- hsa-miR-449a
- hsa-miR-494-3p
- hsa-miR-497-5p
- hsa-miR-548av-3p
- hsa-miR-615-3p
- hsa-miR-629-5p
- hsa-miR-663a

microRNA set: transcription factor complex
